Organism: Homo sapiens
Source: Enrichr library Azimuth 2023
Set type: marker genes of a cell type
Resource: https://azimuth.hubmapconsortium.org/

Genes (9):
- ABTB3 (ankyrin repeat and BTB domain containing 3)
- DPP10 (dipeptidyl peptidase like 10)
- ERBB4 (erb-b2 receptor tyrosine kinase 4)
- GRIA4 (glutamate ionotropic receptor AMPA type subunit 4)
- MYO16 (myosin XVI)
- PVALB (parvalbumin)
- SDK1 (sidekick cell adhesion molecule 1)
- SLIT2 (slit guidance ligand 2)
- ZNF804A (zinc finger protein 804A)

Set: Motor Cortex-subclass-Pvalb+ GABAergic Neuron
